Organism: Homo sapiens
Source: Enrichr library ENCODE Histone Modifications 2015
Set type: genes marked by a histone modification in a cell type, from ChIP-seq
Resource: http://genome.ucsc.edu/ENCODE/downloads.html

Genes (2000):
FILIP1, MIR132, SHMT2, ADORA2A-AS1, MRPL46, SMPD2, LOC100130987, EGR4, GDAP2, LOC728323, ISL2, MYF5, ELMOD3, MYRF, TADA2B, PLOD3, ECT2L, FHIP1B, CCNI2, TRAIP, SUGT1P1, CCDC124, TPTE2P1, WDR73, KLHDC1,
CDC23, BRIX1, FLYWCH2, TLCD3A, PMS1, MESD, POLR1A, MATN3, TIMM29, SEC14L5, CLP1, ZFX, LIPH, COCH, POLR2F, CYB5D2, MYO1D, BORA, ZNF696, ZNF461, ZNF576, HMG20B, GPR27, LOC440288, PHOSPHO2-KLHL23,
AURKA, MVK, FAM151B, TUBG1, MEI1, MRPL55, LOC100133957, SAR1B, DSN1, KCNS2, HSD17B7P2, GART, MYOM2, TOPBP1, HSPE1-MOB4, BPI, STARD9, MLNR, ERAL1, RALYL, POLR2J, SEPTIN10, H2BC21, MTERF1, NUP88,
IMPA1, PMS2P5, FCRLA, STUM, DCAF17, DAW1, RAD51AP2, FBXO16, HCG11, MRPL10, ENHO, LOC144486, TRPA1, LOC283481, PRPF38A, SOWAHD, FAM86EP, GGT7, ZNF141, SUGP2, ITGA2, ANKS1B, PPWD1, TFAM, MAP3K13,
ALG10B, PHOSPHO2, C21orf91, ABCD2, TUT4, SLC26A6, ATF6, RSPH4A, CLXN, ANKRD27, DHFR, SNX32, SLC22A16, ZNF789, VPS33A, C15orf40, CACNB2, VPS13B, BRSK1, GTPBP4, ZNF774, SNORD45A, SNX5, SP110, PRECSIT,
DUSP23, DBI, LOC100505622, PPIL3, FAM90A1, HBP1, PDK3, OBI1, LOC441242, USP18, RFX3, ZNF833P, ZSCAN22, CECR7, TIRAP, MRPL43, GINM1, FAM168B, ZNF747, SPATA7, INTS15, FGFR4, RBM42, ATP5PB, ORC6,
TIGD6, CHCHD5, LINC00466, TMEM145, IMPA2, ABCA6, OSCP1, SUV39H2, ADAT2, FOXO4, PGAP6, RHPN1-AS1, RAB3IL1, BCAS2, SLC16A12, NTRK2, EGR3, BCO1, GUSBP1, DCAF1, TIGD5, STRBP, MFSD2B, SH3BGRL2, CTSH,
GSTT1, TGFA, LINC01138, PLEK2, NSUN2, PAK6-AS1, NDOR1, COL4A1, ZNF440, SLC12A9, ZNF112, CMPK2, CYTL1, TTC27, TYW2, UBE2D4, DLL1, INPP5F, ANKIB1, OASL, THAP8, NOMO1, TAF2, MCTP1, STT3B,
M6PR, SUGT1, CARD16, RNF224, SLC4A11, TMTC2, CEBPZ, ZNF875, ATP23, ISM2, PRKACA, PMVK, PCDH9, SMARCD3, POLQ, DOLK, DRC5, UTP20, TMEM253, TTLL13, TADA2A, GSTM4, PPP6C, ZNF391, SFXN4,
EXOC3, EMC7, EXOSC7, CORO1A, RPA1, HACL1, TRMT6, GAN, CHST6, SERF2, MAPK9, RPL39L, LOC442421, IFIT2, MCM10, NBEAL2, H2BC8, CARMIL2, LRRC42, ERG28, BORCS8-MEF2B, MLF1, ZNF559-ZNF177, IRF6, PCDHGB1,
AHI1, DOCK8, TPGS1, KY, LOC100128071, CCDC82, MCRS1, TUBE1, CFAP73, TTC29, ZNF546, FZD9, RAB6D, RALBP1, CFAP68, DHODH, DNALI1, RNF32-DT, RETREG1, EPHX4, WDR17, ZBED6, CFAP44, TMEM169, NWD1,
NEMP2, CHUK, GPR75, IL26, TTK, IKBKG, ACY3, STRADB, COG1, IDH3G, MARCHF10, PCDHA4, TDG, PRRT4, RAD1, TECPR1, EGF, LETM1, SNX31, ORC1, LOC730102, LINC02872, ZWINT, ERBB2, MRPL47,
BGLAP, PEX1, MVB12A, ARL6, RFNG, EPHX2, CBY1, NALCN, RPUSD1, GRAMD1B, GK, SH2B1, ANKRD18DP, IFT52, LRATD1, SAMD4A, GRAMD2A, MT1L, VAV3, ALG8, SHH, EIF4E1B, THRB, TESC, ZNF432,
DHH, MAP2K6, RNF32, L2HGDH, TUFM, DEPDC5, NME6, SMIM29, MOSPD2, RAP1GDS1, SGO1, SEC22C, INSYN2A, CCDC57, CYP2J2, SNRNP200, TAF12, SLC26A11, SCN5A, MED11, GADD45G, CA2, ZNF717, MIR199B, CCT7,
PTCD3, GTPBP10, MRPS16, NSMCE2, NBPF11, LOC100288846, CCDC169, PDPR, SUPT6H, STK32C, FLJ35024, ZNF613, CEP89, GPATCH11, MIR497HG, GOT1, GNAS, EMC4, C22orf23, IST1, PALD1, MST1R, CDC20B, RNGTT, CYB5R2,
HSPE1, SLC38A12, TACC3, NEURL2, ADIPOR2, DHX38, HIRIP3, LOC375190, SCYL2, HSD17B7, DMAC2L, KIF17, HBD, AFG3L1P, DELE1, EPSTI1, MRPL20, LRRC15, ARFIP1, OMD, EMID1, SLC66A1, TRABD2A, SPAG5-AS1, ADAMTS17,
LRRC34, TBL3, TMEM128, PSMC3IP, FMOD, ZSCAN16, THAP7-AS1, S100A3, LOC647323, PAQR5, TMEM54, TMCO4, GPC2, HMSD, FAM114A2, SAP30BP, ZNF420, CARMIL3, MXRA8, TMEM205, ZNF783, GINS2, B3GNT4, PHOSPHO1, TATDN1,
KIRREL2, SNORA50C, MIR4497, FAM225A, TIMM21, PRKACB, MTERF4, POLR3K, NMT1, SETD4, SSH2, LOC284408, PCYOX1, CCDC24, SLC68A1, SLC38A10, LPCAT3, UFSP1, LAMC2, ENPP3, ITGA7, AQP5, TCAF2, CPTP, PPP1R42,
ADAM32, RTN1, USP51, CRACDL, PCLAF, TCP11L2, NCAPG, KCNJ2-AS1, ACACA, CPSF7, VTRNA2-1, CCDC97, FMNL1, LOC400752, ELP2, WDR77, AP3M1, EML5, MED7, NMNAT1, TTC13, C16orf86, HRH2, PCDHB14, HLF,
EMC2, SPDYA, ABHD11, FCHO1, ZNF142, POLA1, THBD, SLC39A8, RPAP3, BRF1, COMMD3-BMI1, RUFY4, HARS1, ING2, ZNF300P1, ANAPC1, SLC25A19, MIR3936HG, ZNF213, PSMC4, LOC643037, PIGA, MAN1B1, SOWAHC, TMEM129,
MRM3, LGI3, LTBP3, ZSWIM2, SNCB, SLC2A14, AK9, AIFM1, ZNF540, MBOAT1, RNU6ATAC, OR2F2, GLRA2, DNAJC17, IDH3A, ZC3H12C, LOC220729, SOWAHB, PARPBP, DDX51, ZNF600, C19orf44, AMZ2, DYNLT2B, FBXL22,
DAPK2, SMPDL3B, BMF, NECAB1, TEDC2, F5, DDX23, NTN3, CHRNB4, DRC1, RAB15, PACRGL, ZNF174, BCAS3, ZNF561, POLR2J4, ZNF32, CAMTA2, TRMT13, MRPS2, CPNE7, RGS22, RAD51AP1, ANKS3, NVL,
ERLEC1, DDO, ITPKA, ERP44, PAN2, ZNF492, PRXL2B, QTRT2, HP1BP3, LENG1, PIGX, MANSC1, SMIM26, SLC38A9, MIS18A, GSTM5, MIF4GD, MIR4479, SYT7, ADPRM, CPT1C, LOC219347, TMEM117, RALGPS1, STT3A,
PGM5, CD40, AP4M1, KCTD11, MIR4783, KBTBD3, BLM, ARL15, MAD2L1, PCDHGA9, SPATA4, FBXO25, HOXD10, GNPTG, DNAH8, FMO4, SIRAL1, CFAP221, PHF11, LOC100507462, IMPDH1, NDUFS3, LOC100128822, SLC38A4, DDX60L,
CHCHD10, HES4, ZNF582, ST3GAL4, STX4, LOC100507096, POLR1C, MEOX1, ABHD1, ZNF271P, SNORD27, LIPT2, POLD4, KIF9, NUP188, RAB6B, SORL1, ZNF660, DTX3L, GLI4, MGC14436, PLCD3, SLC16A13, TNFAIP8, TMEM203,
KCTD15, DDX12P, LOC100287015, TASP1, GPR162, ZNF528, MANEAL, SLC17A5, ZDHHC16, ZNF223, ZNF702P, ZNF577, PCMTD1, LOC100131366, BANF2, MT1F, NUDT17, FABP3, ZNF780B, FBXO47, DDIT4L, ATP5MK, KCTD5, TSPAN7, NAA15,
RAD9A, LYRM7, NDUFAF8, LOC100506994, ZNF835, WDR45, PLXNC1, AHI1-DT, SHC4, RBPMS2, RUNDC3B, POP4, KNDC1, ZNF677, KRT10-AS1, ARID3B, LOC285540, RNF166, BSCL2, SLCO1C1, SPAG17, COX7A2, CIDEA, NREP, CCDC85A,
RHEBL1, PARD3B, CMYA5, BCL2, RALGAPA2, JOSD2, TST, CCDC13, TRIM45, BSN-DT, MTG2, FRMD3, RRN3P3, CENPP, MOCS2, COL23A1, TIMM8B, CEP104, CFAP91, SYNC, TWNK, HMGA1P7, RPF2, FCSK, BCAM,
PEX13, HYKK, MIR1537, ARMC7, CDYL2, PCDHB6, DNAH11, PSMD3, YIPF1, MPV17L2, APOBEC3D, RTKN2, PRELP, SIX6, PTPN23, ARHGEF10, FARS2, DCDC1, PDSS1, PPP4R3B, LOC255512, SLC52A2, PAPOLB, CUEDC1, ZDHHC5,
RASSF2, KRT222, LOC646762, SLC29A1, MIR9-2, RBM34, LOC100505666, HYI, ECD, NR0B1, LOC728752, CLPTM1L, FKRP, URGCP, NUDT6, PF4, GM2A, SYTL1, SCRIB, ABHD12B, METTL21A, RRAGC, SNORD17, PIK3R2, KATNAL2,
PEAK3, ZBED3, SNORD54, CEP72, PCDHGC5, TBC1D1, C19orf73, FAM111B, CDH15, ESRRA, NTN1, TAF5L, CA5B, C1orf174, PAIP2B, RETREG3, PBXIP1, MRPS23, GUSBP5, LINC00954, TIMM10B, NPRL2, ZNF585B, RAB3D, CHFR,
ADAMTSL4, PPP4R4, NGDN, ZNF585A, BANP, CATSPERT, JPH1, LOC100132707, EMSY, ENPP4, CPD, ZNF470, PROX1, C12orf42, CCSAP, MIR583, GSEC, LOC728819, CCDC181, RSPH14, ARVCF, ZC3H7A, SETDB2, DPY19L2P2, PCDHB11,
LOC100506686, ATAD3A, PTPN18, RNF167, SNORA71D, TOLLIP, MRRF, C3AR1, FAM229B, WBP2NL, TNKS2, ZFAND4, PRTFDC1, SUPT5H, TSPAN33, MTF1, CD74, MSL3B, DET1, SLIRP-OT1, COXFA4L3, SLC7A4, C1QL4, TP53BP1, RAPGEF6,
MIR933, VMP1, ZFYVE21, CADM2, SLC40A1, VPS28, SLC30A6, FAABTP, ALDH3A2, ACADS, NPHP1, TFAP2E, SUV39H1, ELOB, CYB561, KMT5B, BCRP2, NDUFB9, CCDC121, MIPOL1, COX10, PEX11G, KCTD7, MRPL58, MPZL3,
LRRC1, SPINT2, SPRY3, MASTL, CEP70, FAM47E-STBD1, PCBP4, ADAMTS8, RABEP2, POLR1H, SLC66A1LP, PTMS, APBA1, SUOX, DYNLT5, DNAAF3, POLRMT, ANKRD55, LOC100505648, PCDHGB6, MALT1, ASTN2, LENG9, RTL9, ZFTA,
TMEM150C, SLAIN1, HNRNPA2B1, SIMC1, LOC284648, PIK3CA, R3HDM1, MAP2K7, USP27X, DGKZ, TTLL5, IGFBPL1, INTS10, CFAP263, SERPINH1, GGACT, SLFN12, MRPL32, SHARPIN, HARS2, SPMIP4, THOC1, SMYD4, CD99L2, USP49,
UQCR11, MGC12916, PSME3, ZBBX, CCDC88C, ANKRD49, PCDHA6, DCC, NDUFAF1, TMEM130, MVD, CNIH2, NRBP2, SGMS1, SERGEF, ABCB7, CEP83, PHKA2, PHF7, VASH1, PTPN22, NADSYN1, HDAC4, TRIM14, HTR1D,
ADAMTS20, LOC401463, GRIA1, LRGUK, LOC100216001, CEP131, LOC100507064, CLPSL2, FAF2, PPL, RNF138P1, SMPD3, VRK3, RPS21, HHEX, ATP13A2, BCS1L, CHST4, ZZZ3, SKA3, NPAS3, THEM6, PTRH2, EFCAB7, DDX59,
SCO1, AKIRIN2-AS1, BMX, CAMK4, H3C13, DHRS4L1, SLC25A48, PRDX5, RAB1B, CTDSPL, ZKSCAN2, PREX2, CILP2, CADM1, PNO1, EFCAB12, PCDHB9, SSBP1, FDXR, CBX8, NMU, DMRT2, SNX22, C3orf62, FBLN2,
RRP7A, COL7A1, CH25H, NLRP3, NOMO3, SEC61A2, PDE8B, C6orf62, PCDHGB3, MTFR1, GPRASP3, ENO4, GGPS1, STAC2, PLEKHM3, LOC145474, ATRIP, ZNF571, PIGV, PGAM5, LOC100127983, NGLY1, APOM, NHLRC1, MIR4439,
ADRA2A, UBXN2A, ZSCAN12P1, TMEM87A, SYCE2, RHOBTB1, AKTIP, RAD21L1, CDKL5, LOC729156, MMAA, PRKAA2, PARK7, HYDIN, MFN1, HDAC11, RPP25L, KRABD3, TMEM100, ZNF845, SULT1C4, FGF1, LOC149773, ABAT, TRAPPC2B,
ZNF106, TIMM10, PADI2, PLAAT5, PNMA8A, ATP8B5P, ETS1, TMEM25, ESR2, SMARCE1, GDF7, C3orf70, QRSL1, FAM149B1, SAMD12, ZNF266, ZNF444, FN3K, TRIL, RRM2, WASHC2A, COPG1, PLD2, MIA-RAB4B, LOC100506930,
LINC00482, CCDC178, RNF20, DHFR2, TROAP, LRMDA, TFEC, MAN2C1, MAPT, NCK1, ELOVL3, SDF2, MYCBP, MOAP1, OSR2, MTIF2, TTC23L, LINC01530, DST, EIF1AD, ZNF8, ZFP3, KLHL18, EFCAB13, MATCAP1,
KIF14, VMA21, COL25A1, CASK, EEIG2, LOC100131347, NMUR1, DDN, UQCRC2, ZCCHC17, EFNA3, SLC19A3, MAP3K10, USP46, ZNF33B, ZNF514, LOC154872, KCNQ5, ZNRF3, RAB27A, ZDHHC1, WDFY3, KIAA0319, DPY19L2P4, MRPS27,
TOMM40, MARF1, ZNF614, ILF2, SACK1B, ELFN2, TXLNB, CFAP46, ORAI1, KBTBD11, MRPS12, MIEN1, CLSTN3, MGMT, TMEM45A, ZAR1, LINC01550, DEAF1, TUT1, GALNS, RNF112, TSNARE1, ARHGAP12, LOC100287765, LINC00336,
RAD54L, LOC100190938, CITED1, SLC7A3, ABLIM1, MROCKI, PPM1J, FAM50B, TIPE1, RNF25, CAPN5, DISP3, DNAJA3, WASHC5, RIMS3, CREG1, SPSB3, LRRC36, MIR425, RPAP1, LOC654433, CASP8, CCDC6, TMEM232, DHCR7,
INTS14, TENT5C, CRABP2, SPCS1, LOC387723, ZNF286A, COMMD10, EMC3, QARS, AP3B1, ZNF24, GLYCTK, DNAAF11, AUNIP, DCAF16, HOXB4, KIAA0319L, CAMK2N2, ARHGAP11A, LYAR, FGD6, CAMTA1, DISP1, POLR3F, TMEM59L,
PARP16, TRAPPC4, NAB1, SIRT2, CTU2, RNLS, DDX54, PKDREJ, ZNF566, RIC8B, MIR4651, ARFIP2, THYN1, GPS1, CISH, DMXL1, ANKDD1A, QTGAL, CORO2B, WSB2, IFT172, CDC6, ARMH4, SCNN1G, AKT3,
FPGT, ZDHHC3, ZNF584, ZNF302, LDHC, ZHX2, RND1, SDHAP3, FAM3A, DTX3, LOC100289341, VPS50, PDCL3, SLC16A10, LOC391322, CTNNBIP1, DIRC3, TSC2, ZCCHC12, TSC1, TBC1D9, C11orf52, KBTBD4, ICAM1, CSTF1,
PLCD4, PABPC3, ZNF684, DSCC1, KCNS3, NAA80, ABCG2, TUBA4B, CEP57, NPHP4, LIPG, BMP3, SORBS3, NR1H2, FUCA1, TM6SF1, DDX11L2, AMIGO1, RANBP3, UPK3A, ALKBH4, SPMAP1, SLC33A2, LOC399815, WARS2,
GADL1, TBC1D30, ACY1, ZFYVE9, MTOR, MEAK7, CFAP144, GDPD5, GCNT2, LOC202181, DAB2IP, ANKRD39, H2BC6, MLXIPL, COMMD3, CLVS2, GPR75-ASB3, HDAC9, ZC3H12D, MIMS1, PKP3, LRRC8B, GFOD2, EDEM2, GABARAPL2,
CTNS, TTC38, CPT1B, ZSCAN2, ITGA10, CFAP20DC, SNORA6, TCP1, PGM2L1, HIP1, RNF139, OPLAH, UBXN8, SENP1, RAB33A, DHX35, HIC1, CRELD1, ZNF837, DHRS4L2, RIT2, FBXL18, ZNF815P, GRHL1, CTDP1,
REPS2, RAET1G, PRMT5, NOS1AP, FOXRED2, TMEM97, GATC, TSSK3, CDK19, MRPL9, ACAT2, LOC728613, MAPK8IP1, CFAP251, ZSCAN1, CGN, MCEE, JUNB, TOB2P1, POLG2, H4C3, AGFG2, NPM2, GDPD4, C8orf48,
TIMM17A, CCDC74A, BCO2, LOC100506548, SEMA6C, SPATA33, DYNLRB1, DGAT2, ATP5MC2, TTLL7, MRPL41, ZNF793, NR6A1, LOC728554, RETSAT, MMACHC, KMT5A, MCM8, PHB1, SON, TOP3A, THOC7, MIR638, RPPH1, TMEM132E-DT,
HTR1E, PRSS35, RELL1, RCN1, LOC643733, LYSMD1, CCDC171, LRRC71, EGLN3, ZNF726, PEX26, ZNF775, CSTF2T, YIPF2, LHFPL1, EPOR, CKMT2, MRPS7, CCDC138, AGBL4, NOP14, LRIG1, TMEM52, CAPS2, SPOCD1,
DISP2, NEURL3, LOC148189, BPNT1, PHF10, RPS6KA5, TEFM, ADAMTS16, ZNF214, MBNL1-AS1, CCDC174, FUZ, ZNF547, MIR302C, ATP8A2, LOC439994, SYF2, CHCHD6, RDH10, LOC388588, DDX60, ST7-AS1, RTL3, RASSF7, SLC25A46,
RWDD4, LOC100499484, PLS1, SYN1, PEMT, FAM131C, ZNF565, BORCS8, DHRS1, BAHD1, COIL, ISG20, ANKRD40, CHMP1A, MARK2P9, TLE2, CPEB1, VTI1A, CERK, CCDC136, RANBP1, VPS53, DNAJC19, GBP1P1, ANO3,
ZNF510, CARD8-AS1, TMEM138, ELAPOR2, SHISA3, AMER2, TMEM143, ERCC6L2-AS1, ELAVL2, FBN2, SOX2, LDAH, NAGA, LOC100506314, CNOT6L, EIF3I, SPP1, CTTNBP2NL, SLC66A3, PDAP1, LOC100506540, SLC16A5, ASAP1, ZNF589, MIR1304,
THOC5, PHYHIPL, IFRD1, TMX2-CTNND1, MORN2, CENATAC, CDCP2, ZNF252P-AS1, USP35, TMTC3, WDR54, HERC3, SARM1, ERICH6, HSPA7, PLEKHH1, LINS1, PSMG1, EPB41L5, THAP4, TRAPPC8, ANKRD63, LTBP1, SEC24C, GNAO1,
MYZAP, FA2H, ZBTB42, DGKE, MCPH1, LOC154761, NKD1, ZNF527, CCDC74B, ORC2, CCDC81, BANF1, MBTD1, GOLT1A, MIR34B, PRDM10-DT, IRX2, POLD2, SDR39U1, SLC44A3, MYLK-AS1, ZBTB49, NCAPH, ITGB1BP2, PRELID2,
PXYLP1, RAD51, MT3, NEK10, NR4A3, MBTPS1, METTL25, ARRB2, TNFSF9, C18ORF21, PIAS4, PPP1R13B, CMSS1, LOC646851, PCDHGA5, ADGB, PTCD2, CFAP210, NRROS, AMZ2P1, IFT22, MTNR1B, MAP4K3, GNG4, CTU1,
ANXA4, TMEM234, ACOT12, KCTD19, SLC18B1, PFKM, CIMAP3, INGX, ROPN1L, ANGPTL1, LRWD1, MLLT3, CCDC169-SOHLH2, ASTE1, MRPL2, QSOX1, TK1, C4orf51, SIRT5, LOC100130894, NSMCE1, RCE1, HELZ, KCNF1, LOC439949,
ADPGK, CDC25C, ZNF573, PSMA2, LOC728190, HAR1B, CASP12, TUBA8, PPFIBP2, CLBA1, RCSD1, SPAST, STK11IP, FMC1, ITFG1, CCDC149, ZIK1, SLC39A1, CASP8AP2, MIAT, DPY19L2, RHCG, METAP1D, LOC100130950, NXPH4,
GNMT, SLC5A6, PBLD, FAXC, SLC44A1, PHF2, RASA4, FIG4, LOC100130855, COL14A1, CSTF2, TTPA, GTF2F1, SPG7, ENKD1, GFRA2, GLOD4, SLC26A2, GNA14, NOL3, GARIN5A, PRRG4, CNPY4, AKAP10, ZNF382,
GID8, ZNF701, CSTA, E2F2, DNAI3, SPC24, GCOM1, UNK, TMTC4, INPP5J, LOC284023, TAC1, SCN3B, EIF4ENIF1, ZFP69, ZNF791, CREB3L4, SLC35A4, CHST13, DAB1, AHCTF1, LINC00475, ZNF813, RPP40, ARL6IP6,
GPR83, CUTC, MITF, HIRA, ACP2, TMEM221, UCP1, SLC35B1, TEKT3, NEURL1, MIR3165, GRIA2, C22orf15, PCDHB1, NOG, CDC37, MMP7, IBSP, SPA17, CAND2, PNMA8B, ST6GALNAC3, VPS26C, GRK3, LLPH,
RNASET2, RBM24, RMND5B, CEP41, ST8SIA1, ZNF321P, NAPRT, AUTS2, USP5, GLRA3, OSBPL7, LOC257396, SERP2, AKAP7, TEC, KLHL32, ZNF18, PTPRD, DCTN5, BPHL, TDP1, WBP11, VAT1L, CFAP161, AIMP2,
LOC283194, MIR1181, ZNF700, LOC100132111, TCEANC, CARD10, ACAD9, FAHD2A, TMEM147, ZBTB47, TMEM192, PCDHGA6, CYB5B, PEX39, SRD5A1, C6orf52, GPC5, CDK5R1, PWWP2B, LOC728739, TSEN34, CAMSAP1, ARMC3, TYK2, ITGA1,
RAB4B, ZNF883, AMN1, FAM149A, KCTD13, PRKN, PPCS, ST8SIA6, DYNC2I1, DENND6B, THAP10, ZNHIT1, NUGGC, CFAP119, TADA3, KCNIP4, MFAP3, UFD1, EHHADH, TMUB2, LHX2, RABEPK, CIBAR1-DT, GNPDA1, ZNF334,
FBXL6, CDK11B, RASL11B, FRZB, EEF1G, MRPL30, EMILIN2, DHX57, IL32, SEPTIN7P9, SPPL2B, FAM120A2P, GPATCH4, CENPH, HAP1, HCLS1, UQCR10, NEO1, ZNF333, FRA10AC1, CEP55, GTF2H3, DPY19L3, DGCR6, POU2AF3,
OXLD1, PSMD13, SFT2D1, LOC100506385, STOX2, NCOA7, ABTB1, ATP5MC1, ART5, MTHFSD, MAD1L1, VWA3B, LYRM2, OXGR1, CHMP4C, AKR7A2, PLAG1, DNAH6, APEX2, CATSPERE, WDR3, CYP2U1, VCF1, GGT1, MEGF10,
PRR18, LOC96610, CFAP100, RBFA, GFM2, CCDC180, RIMS1, THUMPD3, NOL8, CRELD2, TM9SF1, NCAM2, LOC100506874, DGKG, LSM7, PPME1, YIPF3, ZBTB20, MCM5, WWC1, TSR3, KLHL22, ARC, MGP, NFS1,
PPP1R36, C1orf115, LOC728084, ASH2L, PCDHA7, BCKDHA, FPGT-TNNI3K, ERP29, SLC35E2B, HPDL, KLHDC9, FAM24B-CUZD1, XK, TESMIN, GOT1L1, GSTO2, B9D2, PACSIN3, PNISR, PPP1R26, CCDC15, TMED4, ARMC1, STAG3L4, LOC400657,
DNAJC24, HOATZ, MAP3K7CL, SLC6A17, DNAH7, LINC00460, PDE4D, PPP2R3C, MOCOS, LMNTD1, HYAL3, CDK11A, WBP2, PPM1M, RELL2, MAPKAPK3, LOC729852, TOX4, STIP1, SNX10, DESI1, SIX3, TAF6L, PILRB, PIGK,
LOC100379224, FMO3, CEP162, SIGMAR1, SCN4B, YPEL1, ICOSLG, PALB2, DTWD2, ZNF529, LOC254128, ZNF260, MRPS11, DHDH, ADGRG6, RYBP, PTGIR, ZBTB7B, MIR4665, PDLIM3, TAOK1, EFCAB10, INAFM1, HDAC3, RO60,
LOC595101, MCIDAS, PLD1, UBL5, NLN, CCDC134, POLR2K, LYPD5, LOC100505702, SCAND3, DFFB, ZC3H3, ACOT11, PKP1, NAA60, NOP9, PEX7, ASH1L, ZMYND10, ZBTB45, TPR, NELFB, ZNF354C, LOC100507589, ATG10,
SPAG5, CTSC, RSAD2, GUCD1, STK36, SPRYD3, FBF1, COMMD9, MFAP4, RPRML, ARMC6, VPS16, LOC730755, SLC25A14, MAU2, TGIF1, MIR3978, NKAPL, TMEM86A, PGLS, HASPIN, IFT27, CELSR3, SERHL2, TRAPPC2L,
NUP133, INO80, TMEM53, HDHD2, CCT6A, MED25, DNAH12, HCAR1, DYNLRB2, DUSP3, TMX2, ACOT8, MIR22, LHX6, ANKRD30B, HOPX, LOC100505715, C12orf56, OGFOD1, RPRM, RGS9, NEMF, LRRC14, SCLY, C8orf33,
USP4, CRYL1, SUPT4H1, SHISAL2A, TBXA2R, ZNF81, TUBA1B, IL12RB1, SGSM1, NICOL1, TMEM67, MIR1288, HES6, ZNF132, SFRP1, EGFEM1P, TMEM208, BCKDHB, SMIM10L2A, PCED1A, CHAC1, LOC100506895, SYT9, RNF43, ZNF525,
ANKRD31, RGS16, CACHD1, ITPR3, KANK3, CDH9, CRIP3, MIR30D, PRR29, FAM24B, SGSH, CBX7, PLCB1, AMMECR1L, FHIT, ARSA, FRRS1L, LOC375196, KIF6, OPHN1, ERMAP, MOGAT1, CCDC122, ZNF300, RAB4B-EGLN2

Gene set: H3K4me3 osteoblast hg19
